# SOX11-related complex neurodevelopmental disorder with or without congenital anomalies

Organism: Homo sapiens
Source: GenCC gene-disease validity submissions

Genes (1):
- SOX11 (SRY-box transcription factor 11): definitive (autosomal dominant, ClinGen) PMID:24886874 PMID:26543203

Identifier: MONDO:0100626
